TG(16:0/22:5(4Z,7Z,10Z,13Z,16Z)/22:5(7Z,10Z,13Z,16Z,19Z))
Homo sapiens, Harmonizome dataset HMDB Metabolites of Enzymes

Link: http://www.hmdb.ca/metabolites/HMDB44470
Set type: metabolite
Association: protein-metabolite associations by manual literature curation
Measurement: association by literature curation

Genes (34):
MOGAT3, LIPA, LIPC, DGAT2, PLB1, CPT2, APOA1, MOGAT1, MOGAT2, CEL, PNLIP, P4HB, DGAT1, PNPLA3, CD36, PNLIPRP1, APOC3, MGLL, LPL, LIPF, CPT1B, APOA4, APOB, SLC27A1, PNLIPRP2,
MTTP, APOA5, LIPE, CPT1A, APOE, LIPG, PNPLA4, CETP, CES1
